PMC5629025-elife-27159-fig1-data1.xlsx-Direct AR Target genes-Control Only Up-Regulated Genes
Homo sapiens, Enrichr library Rummagene signatures

Study: PMC5629025
Set type: gene sets mined from supplementary tables of open-access papers
Resource: https://rummagene.com/

Labelled up (231):
ABHD3, ACAA1, ACAD8, ACADL, ACOT9, ACOX3, ACSL3, ACSM1, ACVR2A, ADAMTS1, ADH1A, ADH1B, ADH1C, ADRB1, AHNAK, ALDH1A1, ALDH1A3, ALPK2, ANKH, ANXA2, ANXA2P2, APLN, ARHGAP28, ASAH1, ATF3,
ATOH8, ATOSA, ATOSB, ATP1A2, ATP8B2, B2M, B3GAT1, B4GALT1, BCL2L1, BEST3, BMPR1B, CADPS2, CALU, CAPN2, CBLL1, CBLL2, CCDC149, CDK2AP2, CDKN1A, CDKN2A, CDKN2B, CDR2, CDYL2, CFAP69, CHD3,
CHKA, CITED2, CLDN12, COLGALT2, CPEB3, CPEB4, CTTN, CYTH1, DCDC2, DNAJC12, DSC1, EAF2, ECI2, EDEM1, EEF2K, EIF2AK3, ELOVL5, EPS15, ETNK2, EXOC8, EXTL2, F2RL1, F5, FAM13C, FNDC3B,
FOXO3, G3BP2, GCNT2, GDF15, GFM1, GLRX, GLUL, GNMT, GOLGA3, GOSR2, GP2, GRHL2, GRIP1, GTF2E2, GTF3C6, HES1, HGD, HMGCR, HMGCS1, HSD17B4, IGFBP3, INPP4B, IP6K3, IQUB, ISG20,
KANSL1L, KCNH2, KCTD1, KIAA0232, KIF13B, KLF4, KLF5, KLF6, KMT5A, KRT16, KRT8, LGALSL, LIFR, LRCH1, LRIG1, LRRFIP2, MAF, MANF, MAOA, MAP1B, MAP2K4, MAP3K6, MAP7, MEIS1, MIA3,
MNMIP1, MPC2, MRPS18A, NAMPT, NDFIP2, NHERF2, NRP1, NTAQ1, OTULIN, PAK1IP1, PDE3A, PDIA5, PDLIM5, PEG10, PER1, PFKFB2, PGM3, PICALM, PICK1, PLA2G4E, PLEKHB2, PLEKHG3, PLOD2, PNPLA8, PPP1CB,
PPP2CB, PRDM4, PTPN1, PTPN21, PTPRM, PWWP3B, RDH10, RHOB, ROR1, RRBP1, RREB1, SC5D, SDK1, SEC24B, SEC24D, SEC61A1, SELENOP, SELENOS, SEMA6D, SERP1, SFXN5, SGK1, SIPA1L2, SLAIN2, SLC15A2,
SLC2A14, SLC2A3, SLC38A2, SLITRK6, SMPD2, SNAPC1, SOCS2, SORD, SPOCK1, SPRY2, SRM, STARD4, STEAP1, STEAP1B, STK17B, STYK1, TBXAS1, TCIM, TFEB, THRB, THUMPD1, TIPARP, TM4SF1, TMEM125, TMEM164,
TMEM87B, TMPRSS11E, TMTC2, TOM1L2, TPM1, TRAM1, TSC22D1, TTN, TUBA3C, TUBA3D, UBE2J1, UGT2B10, UGT2B11, UGT2B15, UGT2B17, UGT2B28, UGT2B4, UGT2B7, USP10, USP18, USP41P, VEGFA, VPS26B, VSTM2A, WDFY2,
WDR41, WWP1, YRDC, ZBTB16, ZDHHC9, ZNF18
